chondroitin-glucuronate 5-epimerase activity (GO:0047757)
Mus musculus, miEAA, GO Annotations indirect mature

microRNAs (2):
- mmu-miR-19b-3p
- mmu-miR-301b-3p
